inositol phosphate phosphatase activity
Sus scrofa, Gene Ontology annotations

Catalysis of the reaction: inositol phosphate(n) + H2O = inositol phosphate(n-1) + phosphate. This reaction is the removal of a phosphate group from an inositol phosphate.

Identifier: GO:0052745
Parent terms: is a phosphatase activity
Child terms with annotated genes: inositol hexakisphosphate phosphatase activity (1); inositol bisphosphate phosphatase activity (4); inositol trisphosphate phosphatase activity (11); inositol tetrakisphosphate phosphatase activity (2); inositol pentakisphosphate phosphatase activity (1); inositol monophosphate phosphatase activity (3)
Aspect: molecular function
Evidence codes: IEA electronic annotation

Genes annotated directly (3):
- INPP5B (inositol polyphosphate-5-phosphatase B): enables, IEA
- MINPP1 (multiple inositol-polyphosphate phosphatase 1): enables, IEA
- OCRL (OCRL inositol polyphosphate-5-phosphatase): enables, IEA

Further genes annotated to more specific terms (13):
- BPNT1 (3'(2'), 5'-bisphosphate nucleotidase 1)
- IMPA1 (inositol monophosphatase 1)
- IMPA2 (inositol monophosphatase 2)
- INPP1 (inositol polyphosphate-1-phosphatase)
- INPP5A (inositol polyphosphate-5-phosphatase A)
- INPP5D (inositol polyphosphate-5-phosphatase D)
- INPP5E (inositol polyphosphate-5-phosphatase E)
- INPP5F (inositol polyphosphate-5-phosphatase F)
- INPP5J (inositol polyphosphate-5-phosphatase J)
- INPP5K (inositol polyphosphate-5-phosphatase K)
- INPPL1 (inositol polyphosphate phosphatase like 1)
- SYNJ1 (synaptojanin 1)
- SYNJ2 (synaptojanin 2)
